Aripiprazole
Homo sapiens, DSigDB

Evidence: text mining of abstracts

Genes named with it (14):
- ARSD (arylsulfatase D): PMID 24488702, 24045605, 23012855, 24614763, 21183132
- BDNF-AS (BDNF antisense RNA): PMID 20218790, 22213405, 24905516, 21893111, 23335099, 23872400
- BORA (BORA aurora kinase A activator): PMID 19995568, 24947464, 21767587, 21394633, 20560996, 21420906
- CDT1 (chromatin licensing and DNA replication factor 1): PMID 20599439, 20599439, 23737243, 23737243, 22847220, 22847220
- CYP2C8 (cytochrome P450 family 2 subfamily C member 8): PMID 23089607, 23340288, 24232129, 24232129, 21068650, 21739267
- DDR2 (discoidin domain receptor tyrosine kinase 2): PMID 20701402, 24926198, 21308781, 21437763, 23764521, 22256827
- DRD3 (dopamine receptor D3): PMID 23872400, 24897292, 23361833, 23361832, 22507762
- HTR2A (5-hydroxytryptamine receptor 2A): PMID 24992089, 23994622, 24947464, 23863695, 24648740, 24975932
- HTR4 (5-hydroxytryptamine receptor 4): PMID 23099980, 23277246, 21587001, 21694622, 22293300, 24992089
- INS (insulin): PMID 19962157, 24236701, 23835094, 21514291, 18703666, 23835329
- NNT (nicotinamide nucleotide transhydrogenase): PMID 21040979, 24502859, 20238348, 21249678, 20091599, 23055416
- PRL (prolactin): PMID 23983929, 23647135, 19968829, 20416024, 22415638, 23775053
- TACR2 (tachykinin receptor 2): PMID 22198450, 21497059, 20050980, 23066770, 21767587, 24100191
- TNFRSF13C (TNF receptor superfamily member 13C): PMID 24978639, 20848326, 23860346, 22397999, 23724438, 21658377
